# tRNA (guanine(26)-N2)-dimethyltransferase activity

Organism: Aspergillus nidulans FGSC A4
Source: Gene Ontology annotations
Aspect: molecular function
Evidence codes: IBA biological aspect of ancestor; IEA electronic annotation

Catalysis of the reaction:guanosine(26) in tRNA + 2 S-adenosyl-L-methionine = 2 H+ + N(2)-dimethylguanosine(26) in tRNA + 2 S-adenosyl-L-homocysteine.

Genes annotated directly (1):
- ANIA_09406 (tRNA (guanine26-N2)-dimethyltransferase): enables, IBA; IEA

Identifier: GO:0160104
Synonyms: tRNA (guanine(26)-N(2))-dimethyltransferase activity; tRNA (guanosine(26)-N(2))-dimethyltransferase activity; tRNA (m(2)2G26)dimethyltransferase
Parent terms: is a N-methyltransferase activity; is a tRNA (guanine) methyltransferase activity
